Organism: Homo sapiens
Source: miEAA, NPInter precursor

microRNAs (1):
hsa-mir-191

microRNA set: DCUN1D2
